PMC4520755 F3
Homo sapiens, Enrichr library PFOCR Pathways 2023

Study: PMC4520755
Set type: genes read from a pathway figure of a published paper
Resource: https://pfocr.wikipathways.org/

Genes (13):
MMP7, MYCN, HNF1A, PPARG, APC, CCND1, WIF1, AXIN2, MARK2, LRP6, LRP5, BCL9, CD44
